Organism: Homo sapiens
Source: Harmonizome dataset Pathway Commons Protein-Protein Interactions
Set type: interacting protein
Association: protein-protein associations from low-throughput or high-throughput protein-protein interaction data
Measurement: association by data aggregation

Genes (16):
- ELP4 (elongator acetyltransferase complex subunit 4)
- NRF1 (nuclear respiratory factor 1)
- UBC (ubiquitin C)
- ELP6 (elongator acetyltransferase complex subunit 6)
- MMS19 (MMS19 cytosolic iron-sulfur assembly component)
- HNF4A (hepatocyte nuclear factor 4 alpha)
- H3C15 (H3 clustered histone 15)
- CIAO2B (cytosolic iron-sulfur assembly component 2B)
- CIAO1 (cytosolic iron-sulfur assembly component 1)
- H4C6 (H4 clustered histone 6)
- H3C2 (H3 clustered histone 2)
- ELP2 (elongator acetyltransferase complex subunit 2)
- ATXN1L (ataxin 1 like)
- ELP1 (elongator acetyltransferase complex subunit 1)
- ATXN1 (ataxin 1)
- ELP3 (elongator acetyltransferase complex subunit 3)

Gene set: ELP5
elongator acetyltransferase complex subunit 5.  (NCBI Entrez Gene Database, 23587)
Link: http://www.ncbi.nlm.nih.gov/gene/23587
